# (R,R)-butanediol dehydrogenase activity

Organism: Mus musculus
Source: Gene Ontology annotations
Aspect: molecular function
Evidence codes: ISO sequence orthology

Catalysis of the reversible reaction: (R,R)-butane-2,3-diol + NAD+ = (R)-acetoin + NADH + H+.

Genes annotated directly (1):
- Sord (sorbitol dehydrogenase): enables, ISO

Identifier: GO:0000721
Parent terms: is a oxidoreductase activity, acting on the CH-OH group of donors, NAD or NADP as acceptor
